# Idiopathic Short Stature, Autosomal

Organism: Rattus norvegicus
Source: Rat Genome Database disease ontology annotations
Evidence codes: ISO sequence orthology

Genes annotated directly (4):
- Ghr (growth hormone receptor): ISO from CTD; ISO from OMIM; ISO from ClinVar PMID:11502828
- Ghsr (growth hormone secretagogue receptor): ISO from ClinVar
- Igfals (insulin-like growth factor binding protein, acid labile subunit): ISO PMID:23488611
- Spag17 (sperm associated antigen 17): ISO PMID:19893584

Identifier: DOID:9007303
Synonyms: GHIP; GROWTH HORMONE INSENSITIVITY, PARTIAL; Growth Hormone, Insensitivity To, Partial; partial isolated growth hormone deficiency; SHORT STATURE DUE TO PARTIAL GHR DEFICIENCY
Parent terms: is a isolated growth hormone deficiency
